Organism: Homo sapiens
Source: Harmonizome dataset GeneRIF Biological Term Annotations
Set type: biological term
Association: gene-biological term associations from literature-supported statements describing functions of genes
Measurement: association by literature curation

Genes (285):
PPARGC1A, MIR29C, NFE2L2, FOS, TCF21, UCP2, CCND1, TERT, MAPK1, TIMP2, BDNF, KDR, BCL2L1, HSPA4, PCYT1A, MIR601, CCL2, MMP8, BCL2L2, MAPK14, HOXA5, SIN3A, POSTN, NOS3, MAP2K6,
IRF1, CDH2, TLR4, KRAS, ITGB1, CAMK2G, IKBKB, BUB1B, CD44, HLA-C, NCOA3, HDAC6, VEGFA, HDGFL3, P2RY1, CNR2, MIR155, CHRM3, GAPDH, SNAI1, CLDN2, BAX, IL10, CDK4, SLC44A2,
NPM1, LUM, MIR200C, CDH1, SPN, CCL11, ITGA6, MIR30A, HPSE, MIRLET7C, RPL39L, MIR33A, PRKCA, ANGPT2, SKA2, FPGS, OGG1, HSD11B1, STAT3, DNMT1, EIF5A, SFTPD, CD46, FGF2, FRAT1,
SLPI, CDKN2A, FYN, MUTYH, CENPE, CTSD, GJA1, NTRK2, MIR134, RASSF1, TRIB2, ALDH1L1, MIR98, EIF3I, DEFB4A, ADIPOR1, PRKDC, CD93, RAD52, MIRLET7A2, CEBPB, FAS, SPP1, CASP8, SCNN1A,
CABYR, TGFBR2, MIR92B, DESI2, RIN1, AQP5, PTEN, PRG2, APEX1, STAT1, ICAM1, MMP7, NDRG1, HIF1A, ALDH1A1, SERPINA3, AQP1, KCNQ1, MAPK3, CENPW, ALOX5, AKR1B10, IL2, HSPA1A, CALR,
MIR301A, ILK, NFKB1, JAK1, MIR146B, HSPB2, IL13, UHRF2, MC1R, PIK3CG, SOCS3, RELA, IGF1R, FHIT, PTX3, SASH1, CYP26B1, MAPK8, PTPRM, SLC44A1, PTK2B, HSPA5, STAT6, CTNNB1, MTOR,
FAM3C, RHO, F3, ADAM12, CDKN1A, NR1I2, MIR1297, MIR135A1, BIRC5, CSF2, ID3, RBM5, RHOC, PSMA7, ITGB4, NDRG2, HGF, MIR494, FASLG, TRAF6, PPARG, MIR335, TGFB1, PTGS2, CD24,
ANXA1, FN1, MIR21, CRP, BAG1, TLE1, NTRK1, POU5F1, TERF2, MYC, HMGN5, MIR193A, IRAK4, BTG2, AKT1, MIR301B, PPP2CA, APAF1, MIR145, CIB1, SPHK1, TP53, KCNA3, SP1, MIR191,
SFTPC, CTSL, RPS29, ITGA5, MIR126, GZMA, NFKBIA, BMP2, MCL1, EIF3A, NOS2, TMBIM4, CXCL8, MIR608, GJB1, BCL2, USP21, PTP4A3, F2RL1, RASSF8, JUN, ING4, ARL11, MAP2K1, COX5B,
CXCL10, UCHL5, GSK3B, NTRK3, WWOX, PLAU, BBC3, FCN1, AKT2, CAMP, STK11, SERPINE1, IREB2, BUB1, TNF, HPGD, AQP4, FOXM1, CACUL1, MAPK9, GSR, H2AX, SMPD1, LEPR, NR3C1,
TNFSF10, HMOX1, PRDX1, BIRC7, MMP2, EIF4B, F2, BMI1, CADM1, PIK3CA, CCL5, IL1B, IL4, ADH1C, MX1, ERBB3, PROM1, MMP9, IFNG, BCO1, EGFR, TBXA2R, CAT, MPO, KEAP1,
HMGB1, MIR511, IL6, PARK7, BAD, TGM2, BAK1, SIRT1, IFNA1, MIR148A

Set: a549
